# ubiquitin-modified protein reader activity

Organism: Schizosaccharomyces pombe
Source: Gene Ontology annotations
Aspect: molecular function
Evidence codes: IBA biological aspect of ancestor

A molecular adaptor recognizes and binds a target protein containing a ubiquitination modification and brings the target protein into contact with another protein to allow those proteins to function in a coordinated way.

Genes annotated directly (1):
- lub1 (WD repeat protein Lub1): enables, IBA

Further genes annotated to more specific terms (1):
- clr4 (histone lysine H3-K9 methyltransferase (Suv39) Clr4)

Identifier: GO:0140036
Synonyms: ubiquitin-dependent protein binding
Parent terms: is a ubiquitin-like protein reader activity
Child terms with annotated genes: ubiquitin-modified histone reader activity (1)
